# abnormal orientation of inner hair cell stereociliary bundles

Organism: Mus musculus (genes given as human orthologs)
Source: Harmonizome dataset MPO Gene-Phenotype Associations
Set type: phenotype
Association: gene-phenotype associations from phenotyping studies of knockout mice
Measurement: association by various assays depending on phenotype

misorientation or rotation of inner hair cell (IHC) stereociliary bundles, resulting in defective planar cell polarity of the inner ear sensory epithelium (Mammalian Phenotype Ontology, MP_0004492)

Genes (12):
CDH23, FGFR1, JAG2, MYO6, MYO7A, NR2F1, PCDH15, PTK7, PTPRQ, SEC24B, USH1C, VANGL2

Link: http://www.informatics.jax.org/searches/Phat.cgi?id=MP:0004492
